Organism: Rattus norvegicus
Source: Gene Ontology annotations
Aspect: biological process
Evidence codes: IMP mutant phenotype; ISS sequence or structural similarity

Genes annotated directly (3):
- Ddr1 (discoidin domain receptor tyrosine kinase 1): involved in, ISS
- Src (SRC proto-oncogene, non-receptor tyrosine kinase): involved in, IMP PMID:18583343
- Ntrk1 (neurotrophic receptor tyrosine kinase 1): involved in, ISS

GO term: peptidyl-tyrosine autophosphorylation
The phosphorylation by a protein of one or more of its own tyrosine amino acid residues, or a tyrosine residue on an identical protein.
Identifier: GO:0038083
Synonyms: tyrosine autophosphorylation
Parent terms: is a peptidyl-tyrosine phosphorylation; is a protein autophosphorylation
